# Rhodopsins (RH)

Organism: Drosophila melanogaster
Source: FlyBase gene groups

Members (7):
ninaE, Rh2, Rh3, Rh4, Rh5, Rh6, Rh7

Identifier: FBgg0000070
Parent terms: subgroup of Class a gpcrs (GPCR-A)
